# Abnormal Pituitary Gland Development MP:0003816

Organism: Mus musculus
Source: Enrichr library MGI Mammalian Phenotype Level 4 2024
Set type: genes associated with a phenotype
Resource: http://www.informatics.jax.org/

Genes (12):
Fgfr2, Foxc1, Hes1, Insm1, Lhx3, Nbea, Nkx2-1, Nog, Pitx2, Prop1, Trh, Wdr11
